Organism: Dictyostelium discoideum
Source: Gene Ontology annotations
Aspect: cellular component
Evidence codes: IBA biological aspect of ancestor; IDA direct assay; IEA electronic annotation

Genes annotated directly (12):
- pakA (PAKA subfamily protein kinase): is active in, IDA (existence overlaps cellular response to cAMP) PMID:11389841
- acpB (subunit of heterodimeric actin capping protein cap32/34): is active in, IBA
- arkA (ARK family protein kinase): located in, IDA PMID:14597204
- hatA (actin binding protein): located in, IDA (exists during hyperosmotic response) PMID:11996675; IEA
- abpB (34 kDa actin-binding protein): is active in, IDA PMID:18054409; IBA
- hatC (actin binding protein): located in, IEA
- DDB_G0283827 (WASP-related protein): part of, IDA PMID:32524343
- arcE (actin related protein 2/3 complex, 16 kDa subunit): is active in, IBA
- hatB (actin binding protein): located in, IDA (exists during hyperosmotic response) PMID:11996675; IEA
- DAip1 (WD40 repeat-containing protein): located in, IDA PMID:18054409
- ChLim (LIM-type zinc finger-containing protein): located in, IDA PMID:15962002
- corA (WD-40 repeat-containing protein): located in, IDA PMID:18054409

Further genes annotated to more specific terms (68):
abpA abpC abpD abpE-1 abpE-2 acpA act1 act10 act11 act12 act13 act14 act15 act16 act17 act19 act2 act20 act21 act22 act24 act3 act4 act5 act6
act7 act8 act9 ak1 arcA arcB arcC arcD arpB arpC coaA corB ctxA DDB_G0270132 DDB_G0270134 DDB_G0277115 DDB_G0277615 DDB_G0283837 DDB_G0290593 DDB_G0295683 elmoE fia fip-1 fip-2 forC
forG gmfA hipA hspB kif5 limE mhcA mhkA mhkB mhkC mhkD mlcD myoB myoC myoD myoE myoF trap1

GO term: cortical cytoskeleton
The portion of the cytoskeleton that lies just beneath the plasma membrane.
Identifier: GO:0030863
Parent terms: is a cytoskeleton; part of cell cortex
Child terms with annotated genes: cortical actin cytoskeleton (71)
